Organism: Homo sapiens
Source: ChEA3 tissue library, breast
Content: genes co-expressed with the factor in samples of this tissue

Co-expressed genes (300):
CCNL2, SEC31B, RBM6, METTL17, AHSA2P, CLASRP, CDK5RAP3, CH17-5A7.1, CYTH2, TNFRSF25, GIGYF1, NPIPA1, CLK2, GABBR1, TTLL3, RP4-800G7.2, ZNF767P, PCED1A, CHKB, AP1G2, YJU2B, TMEM198B, AGAP6, RBM5, CLDN15,
DMAP1, CYTH1, RSRP1, RP11-972P1.8, WHRN, CCDC57, ZNF335, AMY2B, PARP6, TAFAZZIN, ZNF83, CCDC159, WASH3P, SEMA6C, STK36, IRF3, AKAP8L, ZNF337, ZNF266, ECHDC2, FAM193B, ZNF692, SUGP1, AKAP17A, PAN2,
MAN2C1, ZNF276, HOOK2, CSAD, STX4, PCGF3, FAM156B, CTC-412M14.6, SEC14L2, PAXBP1P1, LENG8, YPEL3, DTX3, INTS11, STAT5B, MZF1, CHKB-CPT1B, GFOD3P, D2HGDH, ZNF862, RP11-46I8.1, RP11-1212A22.4, ATG4B, AC005008.3, ZNF133,
BX682235.1, AC138969.4, MUPP, WASH6P, SLC25A29, LELP1, CLK1, WASH2P, IL6RP1, PRAMEF29P, XXYAC-YR12DB5.1, CPT1B, CDK10, COL11A2P1, PLA2G4B, CYBC1, CTD-2017D15.1, RP11-8L8.1, NEIL1, HTR3D, RP11-451O18.1, GTF2IRD2B, KHDC4, HMGN2P19, LPIN3,
PILRB, PRADC1P1, OR9G3P, JMJD7-PLA2G4B, ZNF251, IGLC4, MED15P3, OR5G1P, MRI1, FAM186A, NPIPB5, CIAO3, SYTL1, RP13-228J13.10, ZNF783, RP11-231C14.4, OSTCP2, CXCR3, SNRNP70, ALOX12P1, LRWD1, SERPINA7P1, GGA1, NBEAL2, GAK,
RP11-671E7.1, MICAL1, ENGASE, RNPS1P1, FRMD8P1, DPH7, TRAF5, PPP6R2, PRPF19P1, TULP3P1, CROCC, RABL2A, EZH1, AGAP4, RP11-419C5.2, SPPL2B, CENPT, IGHV1OR21-1, HEXD, RP11-221H10.2, APBB3, NXF5, TAAR4P, IKBKB, RP11-379P1.4,
PABPC1L, RP11-101B14.1, PIDD1, KRTAP4-7, TREML5P, PTOV1, HEMK1, RP11-109E12.4, AP000347.4, AC073464.6, IP6K2, MTCO3P46, CIRBP, INO80E, FHIP2B, COQ4, MAPK8IP3, KB-288A10.19, TEPSIN, ENOSF1, GMPPA, KAT2A, KIF21B, POLL, NPIPA8,
OR4S1, RP11-641A6.5, FCSK, SELPLG, MATCAP1, FO538757.1, ACADVL, ZNF875, TYK2, MTND4LP21, ADGRF5P2, DUTP4, ARHGEF1, TRBV3-1, LUC7L, TRMT2A, BFSP2, IGLV3-31, CFL1P6, RP11-406A20.5, COQ8B, FNBP1P1, PNKP, RP11-555H23.1, AC093838.4,
NPIPB3, TRBV2, RGL2, RP1-229K20.9, SGSM2, THBS3, CTD-2564P9.3, ALKBH6, HSF4, MRNIP, POLR2KP2, NISCH, ABCC10, LMF1, ZBTB48, TPCN1, RHOT2, CCDC88B, CFAP44, NDUFB4P4, ATG16L2, STAG3L5P, RFNG, INTS3, RP1-229K20.8,
ATP5PDP4, CUL9, FLYWCH1, OR5M1, EML3, RRP7BP, STAT6, GNPTG, WNT10A, BCRP9, P4HTM, ACIN1, CFAP410, NBPF25P, POLM, ZMAT1, WDR27, WASH7P, PHKA2, LZTR1, MUM1, NPIPB4, ELMOD3, RPS20P22, KLC4,
GOLGA2P5, TNFRSF14, SULT1A3, FAM156A, EVL, RP11-330M2.3, GPR33, AC244489.1, IFNA13, PI4KAP1, MTMR9LP, ATAD3B, ZNF831, CIAO2AP1, LRCH4, KLHDC4, CD6, NPIPB15, FBXO44, PLXNA3, HERC2P2, OR2I1, GIMAP5, SHFL, TRIM52,
RPS26P21, LETMD1, RP11-347C12.1, WASHC1, ZFTRAF1, AGER, SAP25, TMEM86B, MBD6, CAPN10, ANKRD10, CSNK1D, SUGP2, NPIPB11, TMC4, HDAC7, RHBDF1, SAFB2, AP000347.2, SDHAP1, RP11-561B11.1, BACH2, MICALL2, ANO9, PARVG

Transcription factor: ANKZF1 (ankyrin repeat and zinc finger peptidyl tRNA hydrolase 1)
